# ear development

Organism: Xenopus tropicalis
Source: Gene Ontology annotations
Aspect: biological process
Evidence codes: IEP expression pattern

The process whose specific outcome is the progression of the ear over time, from its formation to the mature structure. The ear is the sense organ in vertebrates that is specialized for the detection of sound, and the maintenance of balance. Includes the outer ear and middle ear, which collect and transmit sound waves; and the inner ear, which contains the organs of balance and (except in fish) hearing. Also includes the pinna, the visible part of the outer ear, present in some mammals.

Genes annotated directly (1):
- shroom2 (shroom family member 2): acts upstream of or within, IEP PMID:16987870

Further genes annotated to more specific terms (16):
- chd7 (chromodomain helicase DNA binding protein 7)
- ift88 (intraflagellar transport 88)
- jag1 (jagged 1)
- myo6 (myosin VI)
- otop1 (otopetrin 1)
- otop1.2 (otopetrin-1 gene 2)
- pcdh15 (protocadherin-related 15)
- pdzd7 (PDZ domain containing 7)
- pi4kb (phosphatidylinositol 4-kinase, catalytic, beta)
- sobp (sine oculis binding protein homolog)
- sox9 (SRY-box 9)
- sparc (secreted protein, acidic, cysteine-rich (osteonectin))
- tmie (transmembrane inner ear)
- ttc39c (tetratricopeptide repeat domain 39C)
- ush1c (USH1 protein network component harmonin)
- whrn (whirlin)

Identifier: GO:0043583
Synonyms: hearing organ development
Parent terms: is a sensory organ development
Child terms with annotated genes: ear morphogenesis (12); inner ear development (16)
